Organism: Mus musculus
Source: Enrichr library MGI Mammalian Phenotype 2017
Set type: genes associated with a phenotype

Genes (12):
- Porcn (porcupine O-acyltransferase)
- Cyp11a1 (cytochrome P450, family 11, subfamily a, polypeptide 1)
- Insl3 (insulin-like 3)
- Hoxa11 (homeobox A11)
- Ret (ret proto-oncogene)
- Atf4 (activating transcription factor 4)
- Hoxa10 (homeobox A10)
- Brd4 (bromodomain containing 4)
- Ash1l (ASH1 like histone lysine methyltransferase)
- Dact1 (dishevelled-binding antagonist of beta-catenin 1)
- Nhlh2 (nescient helix loop helix 2)
- P2rx1 (purinergic receptor P2X, ligand-gated ion channel, 1)

Gene list: MP:0002769 abnormal vas deferens morphology
